Organism: Homo sapiens
Source: Harmonizome dataset HMDB Metabolites of Enzymes
Set type: metabolite
Association: protein-metabolite associations by manual literature curation
Measurement: association by literature curation

Genes (34):
SLC27A1, DGAT1, PNPLA3, APOE, LIPE, CPT1A, APOC3, LPL, PNLIP, CEL, PNPLA4, PLB1, PNLIPRP2, MOGAT2, LIPF, APOA4, CD36, LIPG, MOGAT1, CETP, MTTP, APOA1, APOA5, CPT1B, CPT2,
LIPA, APOB, LIPC, MGLL, DGAT2, CES1, MOGAT3, PNLIPRP1, P4HB

Gene set: TG(16:1(9Z)/18:3(9Z,12Z,15Z)/18:2(9Z,12Z))
Link: http://www.hmdb.ca/metabolites/HMDB48926
